Organism: Homo sapiens
Source: miEAA, GO Annotations mature

microRNAs (10):
hsa-miR-200c-3p hsa-miR-138-5p hsa-miR-185-3p hsa-miR-424-5p hsa-miR-21-5p hsa-miR-221-3p hsa-miR-503-5p hsa-miR-133b hsa-miR-205-5p hsa-miR-133a-3p

microRNA set: negative regulation of ERK1 and ERK2 cascade (GO:0070373)
